Organism: Homo sapiens
Source: Enrichr library HuBMAP ASCT plus B augmented w RNAseq Coexpression
Set type: marker genes of a cell type
Resource: https://hubmapconsortium.github.io/ccf-asct-reporter/

Genes (101):
- ADAMTS12 (ADAM metallopeptidase with thrombospondin type 1 motif 12)
- ADAMTS9 (ADAM metallopeptidase with thrombospondin type 1 motif 9)
- ADAMTSL1 (ADAMTS like 1)
- ADGRL2 (adhesion G protein-coupled receptor L2)
- ANGPTL2 (angiopoietin like 2)
- ANK2 (ankyrin 2)
- ANTXR1 (ANTXR cell adhesion molecule 1)
- BGN (biglycan)
- C1QTNF5 (C1q and TNF related 5)
- CACNA2D1 (calcium voltage-gated channel auxiliary subunit alpha2delta 1)
- CALD1 (caldesmon 1)
- CDH11 (cadherin 11)
- CNN3 (calponin 3)
- COL11A1 (collagen type XI alpha 1 chain)
- COL14A1 (collagen type XIV alpha 1 chain)
- COL16A1 (collagen type XVI alpha 1 chain)
- COL1A1 (collagen type I alpha 1 chain)
- COL1A2 (collagen type I alpha 2 chain)
- COL3A1 (collagen type III alpha 1 chain)
- COL4A1 (collagen type IV alpha 1 chain)
- COL4A2 (collagen type IV alpha 2 chain)
- COL5A1 (collagen type V alpha 1 chain)
- COL5A2 (collagen type V alpha 2 chain)
- COL6A1 (collagen type VI alpha 1 chain)
- CPE (carboxypeptidase E)
- CXCL12 (C-X-C motif chemokine ligand 12)
- DDR2 (discoidin domain receptor tyrosine kinase 2)
- DKK3 (dickkopf Wnt signaling pathway inhibitor 3)
- DPYSL3 (dihydropyrimidinase like 3)
- DZIP1 (DAZ interacting zinc finger protein 1)
- EDNRA (endothelin receptor type A)
- EFS (embryonal Fyn-associated substrate)
- FAT4 (FAT atypical cadherin 4)
- FBLN1 (fibulin 1)
- FBN1 (fibrillin 1)
- FBXL7 (F-box and leucine rich repeat protein 7)
- FERMT2 (FERM domain containing kindlin 2)
- FIBIN (fin bud initiation factor homolog)
- FKBP10 (FKBP prolyl isomerase 10)
- FN1 (fibronectin 1)
- FREM1 (FRAS1 related extracellular matrix 1)
- FRZB (frizzled related protein)
- FSTL1 (follistatin like 1)
- GJA1 (gap junction protein alpha 1)
- GPC6 (glypican 6)
- HMCN1 (hemicentin 1)
- ID4 (inhibitor of DNA binding 4)
- IGFBP5 (insulin like growth factor binding protein 5)
- ISLR (immunoglobulin superfamily containing leucine rich repeat)
- KCNT2 (potassium sodium-activated channel subfamily T member 2)
- KDR (kinase insert domain receptor)
- LAMB1 (laminin subunit beta 1)
- LDB2 (LIM domain binding 2)
- LIFR (LIF receptor subunit alpha)
- LMOD1 (leiomodin 1)
- LRCH2 (leucine rich repeats and calponin homology domain containing 2)
- LRP4 (LDL receptor related protein 4)
- LUM (lumican)
- MAGI1 (membrane associated guanylate kinase, WW and PDZ domain containing 1)
- MAP1B (microtubule associated protein 1B)
- MMP2 (matrix metallopeptidase 2)
- MPDZ (multiple PDZ domain crumbs cell polarity complex component)
- MXRA5 (matrix remodeling associated 5)
- NES (nestin)
- NFATC4 (nuclear factor of activated T cells 4)
- OBSL1 (obscurin like cytoskeletal adaptor 1)
- OLFML3 (olfactomedin like 3)
- PABPC5 (poly(A) binding protein cytoplasmic 5)
- PARD3B (par-3 family cell polarity regulator beta)
- PCDH18 (protocadherin 18)
- PCDHB15 (protocadherin beta 15)
- PCDHGB7 (protocadherin gamma subfamily B, 7)
- PDGFRA (platelet derived growth factor receptor alpha)
- PDZRN3 (PDZ domain containing ring finger 3)
- PKDCC (protein kinase domain containing, cytoplasmic)
- POSTN (periostin)
- PRICKLE2 (prickle planar cell polarity protein 2)
- PRKG1 (protein kinase cGMP-dependent 1)
- PRRX1 (paired related homeobox 1)
- PTN (pleiotrophin)
- PTPN21 (protein tyrosine phosphatase non-receptor type 21)
- PTPRD (protein tyrosine phosphatase receptor type D)
- PTPRG (protein tyrosine phosphatase receptor type G)
- RASL12 (RAS like family 12)
- RBFOX2 (RNA binding fox-1 homolog 2)
- ROBO1 (roundabout guidance receptor 1)
- RUNX1T1 (RUNX1 partner transcriptional co-repressor 1)
- SEMA6D (semaphorin 6D)
- SFRP1 (secreted frizzled related protein 1)
- SH3D19 (SH3 domain containing 19)
- SLIT2 (slit guidance ligand 2)
- SMARCA1 (SNF2 related chromatin remodeling ATPase 1)
- SULF1 (sulfatase 1)
- THY1 (Thy-1 cell surface antigen)
- TIMP3 (TIMP metallopeptidase inhibitor 3)
- TLN2 (talin 2)
- TMEM47 (transmembrane protein 47)
- TMEM98 (transmembrane protein 98)
- TSPAN11 (tetraspanin 11)
- YAP1 (Yes1 associated transcriptional regulator)
- ZNF423 (zinc finger protein 423)

Gene list: Inh L1 Lamp5 Bmp2 (id:267)
